Disease: vitiligo
Species: Saccharomyces cerevisiae S288C
Database: Alliance of Genome Resources disease annotations
Description: An autoimmune disease that causes depigmentation of patches of skin resulting from loss of function or death of melanoctyes.
Identifier: DOID:12306
Synonyms: SLEV1; vitiligo-related systemic lupus erythematosus; VTLG
Parent terms: is a autoimmune disease of skin and connective tissue; is a Hypopigmentation
Evidence codes: IEA electronic annotation; ISS sequence or structural similarity

Associated genes (11):
- SSA1 (Hsp70 family ATPase SSA1): implicated via orthology, IEA based on HSPA1A (Hsa)
- PRE3 (proteasome core particle subunit beta 1): implicated via orthology, IEA based on PSMB9 (Hsa)
- SSA4 (Hsp70 family chaperone SSA4): implicated via orthology, IEA based on HSPA1A (Hsa)
- SSA3 (Hsp70 family ATPase SSA3): implicated via orthology, IEA based on HSPA1A (Hsa)
- PTP1 (tyrosine protein phosphatase PTP1): implicated via orthology, IEA based on PTPN22 (Hsa)
- CTA1 (catalase A): marker via orthology, IEA based on CAT (Hsa) | implicated via orthology, IEA based on CAT (Hsa)
- SOD2 (superoxide dismutase SOD2): implicated via orthology, IEA based on SOD2 (Hsa)
- SSA2 (Hsp70 family chaperone SSA2): implicated via orthology, IEA based on HSPA1A (Hsa)
- CTT1 (catalase T): marker via orthology, IEA based on CAT (Hsa) | implicated via orthology, IEA based on CAT (Hsa)
- FKH1 (forkhead family transcription factor FKH1): implicated via orthology, IEA based on FOXD3 (Hsa)
- MYG1 (Myg1p): implicated, ISS based on MYG1 (Hsa) PMID:31081026
